3'-nucleotidase activity
Pseudomonas aeruginosa PAO1, Gene Ontology annotations

Catalysis of the reaction: a 3'-ribonucleotide + H2O = a ribonucleoside + phosphate.

Identifier: GO:0008254
Synonyms: 3' nucleotidase activity
Parent terms: is a nucleotidase activity
Aspect: molecular function
Evidence codes: IBA biological aspect of ancestor

Genes annotated directly (1):
- surE (5'-nucleotidase SurE): enables, IBA
